Structure: MSaapaaa
Species: Caenorhabditis elegans
Database: WormBase anatomy annotations
Description: embryonic cell
Identifier: WBbt:0005965
Parent terms: is a embryonic cell

Genes expressed here (2):
- egl-18 (Putative transcription factor egl-18): WBPaper00004833
- elt-6 (Transcription factor elt-6): WBPaper00004833

Genes expressed here: WBPaper00040986 (9):
ceh-41, dpl-1, lin-26, myrf-2, pal-1, R144.3, rad-54.L2, saeg-2, zip-8
